GO term: tetrahydrofolyl-poly(glutamate) polymer binding
Species: Homo sapiens
Database: Gene Ontology annotations
Description: Binding to tetrahydrofolyl-poly(glutamate) polymer.
Identifier: GO:1904493
Parent terms: is a small molecule binding
Aspect: molecular function
Evidence codes: IDA direct assay

Genes annotated directly (1):
- FOLH1 (folate hydrolase 1): enables, IDA PMID:24863754
